Relations of Homo sapiens SAMD1 in curated interaction databases, through Pathway Commons

SAMD1 interacts with AIM2 (IntAct/BioGRID) [PMID 25665578]; ANTXR1 (IntAct/BioGRID) [PMID 26186194, 28514442]; ATP5MK (IntAct/BioGRID) [PMID 26496610]; BRD8 (BioGRID) [PMID 31753913]; BSG (IntAct/BioGRID) [PMID 26186194, 28514442, 33961781]; C1orf54 (BioGRID) [PMID 33961781]; C6orf141 (IntAct/BioGRID) [PMID 28514442, 33961781]; CALM1 (BioGRID) [PMID 33961781]; CALM2 (BioGRID) [PMID 33961781]; CALM3 (BioGRID) [PMID 33961781]; CALML3 (BioGRID) [PMID 33961781]; CCDC102B (IntAct/BioGRID) [PMID 28514442]; CCT8L2 (BioGRID) [PMID 33961781]; CDC16 (IntAct/BioGRID) [PMID 28514442, 33961781]; CDH23 (BioGRID) [PMID 33961781]; CDIPT (IntAct/BioGRID) [PMID 26496610]; CIAO2A (BioGRID) [PMID 33961781]; CLCN7 (IntAct/BioGRID) [PMID 26496610]; CRBN (BioGRID) [PMID 24292625]; CUL3 (BioGRID) [PMID 35563538]; D2HGDH (BioGRID) [PMID 33961781]; DPPA4 (IntAct/BioGRID) [PMID 26186194, 28514442, 33961781]; DSG1 (IntAct/BioGRID) [PMID 26496610]; DYNC1I1 (IntAct/BioGRID) [PMID 28514442]; ECT2 (IntAct/BioGRID) [PMID 26496610].
SAMD1 interacts with EEF1AKMT3 (BioGRID) [PMID 33961781]; EID3 (BioGRID) [PMID 33961781]; ELAVL1 (BioGRID) [PMID 19322201]; ESR1 (IntAct/BioGRID) [PMID 31527615]; ESR2 (BioGRID) [PMID 29509190]; FAM9B (BioGRID) [PMID 33961781]; FAS (BioGRID) [PMID 34917906]; FRAT2 (BioGRID) [PMID 33961781]; FTL (BioGRID) [PMID 33961781]; FXR1 (IntAct/BioGRID) [PMID 21653829]; GRHL1 (IntAct) [PMID 35013237]; H2BC21 (BioGRID) [PMID 35271311]; H3-3A (BioGRID) [PMID 36089195]; H3-3B (BioGRID) [PMID 36089195]; H3C1 (BioGRID) [PMID 36089195]; H3C10 (BioGRID) [PMID 36089195]; H3C11 (BioGRID) [PMID 36089195]; H3C12 (BioGRID) [PMID 36089195]; H3C2 (BioGRID) [PMID 36089195]; H3C3 (BioGRID) [PMID 36089195]; H3C4 (BioGRID) [PMID 36089195]; H3C6 (BioGRID) [PMID 36089195]; H3C7 (BioGRID) [PMID 36089195]; H3C8 (BioGRID) [PMID 36089195]; H4C1 (BioGRID) [PMID 30804502].
SAMD1 interacts with H4C11 (BioGRID) [PMID 30804502]; H4C12 (BioGRID) [PMID 30804502]; H4C13 (BioGRID) [PMID 30804502]; H4C14 (BioGRID) [PMID 30804502]; H4C15 (BioGRID) [PMID 30804502]; H4C16 (BioGRID) [PMID 30804502]; H4C2 (BioGRID) [PMID 30804502]; H4C3 (BioGRID) [PMID 30804502]; H4C4 (BioGRID) [PMID 30804502]; H4C5 (BioGRID) [PMID 30804502]; H4C6 (BioGRID) [PMID 30804502]; H4C8 (BioGRID) [PMID 30804502]; H4C9 (BioGRID) [PMID 30804502]; HECW2 (BioGRID) [PMID 24163370]; HFE (BioGRID) [PMID 33961781]; HIGD1A (BioGRID) [PMID 26496610]; HLA-DPA1 (IntAct/BioGRID) [PMID 26186194, 28514442, 33961781]; HNRNPCL2 (BioGRID) [PMID 33961781]; HNRNPU (IntAct/BioGRID) [PMID 26496610]; HSF2BP (BioGRID) [PMID 33961781]; IL13RA2 (IntAct/BioGRID) [PMID 28514442, 33961781]; IWS1 (IntAct/BioGRID) [PMID 26496610]; KCNE3 (BioGRID) [PMID 33961781]; KDM1A (BioGRID) [PMID 24981860, 34709266]; KIF14 (BioGRID) [PMID 31586073].
SAMD1 interacts with KIF18A (IntAct/BioGRID) [PMID 26496610]; KLHL2 (IntAct/BioGRID) [PMID 28514442]; L3MBTL3 (IntAct/BioGRID) [PMID 24981860, 26496610, 27705803, 28514442, 33961781]; LRP1 (IntAct/BioGRID) [PMID 28514442, 33961781]; LRRC25 (BioGRID) [PMID 33961781]; LY86 (BioGRID) [PMID 33961781]; MKI67 (IntAct/BioGRID) [PMID 26949251]; MYOF (IntAct/BioGRID) [PMID 26496610]; NCBP3 (IntAct) [PMID 26382858]; NDUFB5 (IntAct/BioGRID) [PMID 26496610]; NOP56 (IntAct/BioGRID) [PMID 26496610]; NPAS1 (BioGRID) [PMID 33961781]; NSMCE2 (IntAct/BioGRID) [PMID 26496610]; P4HA1 (BioGRID) [PMID 33961781]; PCDHA10 (IntAct/BioGRID) [PMID 28514442]; PCDHB11 (IntAct/BioGRID) [PMID 28514442, 33961781]; PCDHGB4 (IntAct/BioGRID) [PMID 28514442, 33961781]; PCF11 (IntAct/BioGRID) [PMID 26496610]; PDCD6 (IntAct/BioGRID) [PMID 26496610]; PHF21A (BioGRID) [PMID 34709266]; PIP4P1 (IntAct/BioGRID) [PMID 26496610]; PIPSL (BioGRID) [PMID 33961781]; PLEKHA4 (BioGRID) [PMID 31091453]; PPARD (BioGRID) [PMID 33961781]; PRMT2 (IntAct/BioGRID) [PMID 26186194, 28514442, 33961781].
SAMD1 interacts with PRNP (BioGRID) [PMID 36543142]; PSMA7 (BioGRID) [PMID 22939629]; PTH2R (BioGRID) [PMID 33961781]; PTX3 (BioGRID) [PMID 33961781]; PUM2 (IntAct/BioGRID) [PMID 26496610]; R3HCC1 (IntAct/BioGRID) [PMID 26496610]; RBPJ (BioGRID) [PMID 25609649]; RCOR1 (BioGRID) [PMID 34709266]; RCOR3 (BioGRID) [PMID 24981860]; REEP3 (IntAct/BioGRID) [PMID 26496610]; REST (BioGRID) [PMID 27976729]; RFXANK (BioGRID) [PMID 33961781]; S100A2 (BioGRID) [PMID 33961781]; S100P (BioGRID) [PMID 33961781]; SAMD13 (BioGRID) [PMID 24981860]; SCGB2A2 (BioGRID) [PMID 33961781]; SCMH1 (IntAct/BioGRID) [PMID 24981860]; SDCBP (IntAct/BioGRID) [PMID 26496610]; SENP3 (BioGRID) [PMID 33961781]; SFMBT1 (IntAct/BioGRID) [PMID 24981860]; SFMBT2 (IntAct/BioGRID) [PMID 24981860]; SH3KBP1 (BioGRID) [PMID 19531213]; SKP2 (IntAct/BioGRID) [PMID 28514442, 33961781]; SRF (IntAct) [PMID 35016035]; TAF1 (BioGRID) [PMID 31753913].
SAMD1 interacts with TLN1 (IntAct/BioGRID) [PMID 26496610]; TMEM74 (BioGRID) [PMID 33961781]; TNFRSF1B (BioGRID) [PMID 33961781]; TOR1AIP2 (IntAct/BioGRID) [PMID 28514442]; TRIM14 (IntAct/BioGRID) [PMID 26496610]; TRIM35 (BioGRID) [PMID 33961781]; TRIM66 (BioGRID) [PMID 31753913]; TRIP10 (IntAct/BioGRID) [PMID 26496610]; TSHR (BioGRID) [PMID 26186194]; UBXN6 (BioGRID) [PMID 33961781]; UPF1 (IntAct/BioGRID) [PMID 26496610]; VWA5A (IntAct/BioGRID) [PMID 28514442, 33961781]; XIAP (IntAct/BioGRID) [PMID 26496610]; ZMYM2 (BioGRID) [PMID 32891193]; ZMYND8 (BioGRID) [PMID 25593309]; ZNG1A (IntAct/BioGRID) [PMID 26186194, 28514442, 33961781]; ZNRF4 (IntAct/BioGRID) [PMID 28514442].